Compounds and their targets, Probes & Drugs
Organism: Homo sapiens

PD242589: DHOD (biochemical pActivity 6.66)
PD005258: DHOD (biochemical pActivity 6.66; cellular pActivity 6.57); PFF0160C (biochemical pActivity 6.48)
DSM252: DHOD (biochemical pActivity 6.77)
PD229666: DHOD (biochemical pActivity 6.82)
PD186834: DHOD (biochemical pActivity 6.82); DHODH (biochemical pActivity 4.19); PFF0160C (biochemical pActivity 7.08)
PD242704: DHOD (biochemical pActivity 7.11)
PD061784: DHOD (biochemical pActivity 7.11); PFF0160C (biochemical pActivity 7.11)
PD186891: DHOD (biochemical pActivity 7.22); PFF0160C (biochemical pActivity 7.22); DHODH (biochemical pActivity 4.29)
PD005260: DHOD (biochemical pActivity 7.25); PFF0160C (biochemical pActivity 7.25)
S312: DHODH (binding agent, inhibitor; biochemical pActivity 7.61)
S416: DHODH (binding agent, inhibitor; biochemical pActivity 8.44)
compound 19 [PMID: 35925768]: DHODH (binding agent, inhibitor; biochemical pActivity 8.72)
PD232563: DHODH (biochemical pActivity 4.14); DHOD (biochemical pActivity 6.6)
Tricyclic compound 6: DHODH (biochemical pActivity 4.22); PFF0160C (biochemical pActivity 6.83)
PD185222: DHODH (biochemical pActivity 4.57); PFF0160C (biochemical pActivity 5.14)
OXYCINCHOPHEN: DHODH (biochemical pActivity 4.92); PDE10A (biochemical pActivity 4.82); PFF0160C (inhibitor)
ILICICOLIN F: DHODH (biochemical pActivity 4.96)
DHODH-IN-15: DHODH (biochemical pActivity 4.96)
FLUNIXIN: DHODH (biochemical pActivity 5.1); HDAC6 (biochemical pActivity 6.1); BLVRB (biochemical pActivity 6.57)
PD179763: DHODH (biochemical pActivity 5.3)
DHODH-IN-13: DHODH (biochemical pActivity 5.37)
PD242620: DHODH (biochemical pActivity 5.42); DHOD (biochemical pActivity 5.83)
PD230472: DHODH (biochemical pActivity 5.48)
DSM1465: DHODH (biochemical pActivity 5.52); CYP2C9 (biochemical pActivity 4.92); PFF0160C (biochemical pActivity 7.82)
PD005989: DHODH (biochemical pActivity 5.55)
NURR1-Ant-29: DHODH (biochemical pActivity 5.77); NR4A1 (biochemical pActivity 5.85); NR4A2 (activator, agonist; biochemical pActivity 6.96; cellular pActivity 6.81)
PD227289: DHODH (biochemical pActivity 5.88)
ASCOCHLORIN: DHODH (biochemical pActivity 5.89)
PD243613: DHODH (biochemical pActivity 5.95)
DHODH-IN-7: DHODH (biochemical pActivity 6.04)
PD179774: DHODH (biochemical pActivity 6.16)
ML390: DHODH (biochemical pActivity 6.25)
CHIKV-IN-2: DHODH (biochemical pActivity 6.51)
PD243275: DHODH (biochemical pActivity 6.6)
GSK983: DHODH (biochemical pActivity 6.69)
Aubagio: DHODH (biochemical pActivity 6.8)
hDHODH-IN-3: DHODH (biochemical pActivity 6.9)
PD128534: DHODH (biochemical pActivity 6.99)
DHODH-IN-14: DHODH (biochemical pActivity 7.18); DHFR (biochemical pActivity 6.54)
PD241172: DHODH (biochemical pActivity 7.29)
